Protein kinase C theta (PRKCQ)
Therapeutic Target Database, clinical trial target

Gene: PRKCQ
Synonyms: Protein kinase C theta type; PRKCT; NPKC-theta
Class: Kinase
EC number: EC 2.7.11.13
Function: In TCR-CD3/CD28-co-stimulated T-cells, is required for the activation of NF-kappa-B and JUN, which in turn are essential for IL2 production, and participates in the calcium-dependent NFATC1 and NFATC2 transactivation. Mediates the activation of the canonical NF-kappa-B pathway (NFKB1) by direct phosphorylation of CARD11 on several serine residues, inducing CARD11 association with lipid rafts and recruitment of the BCL10-MALT1 complex, which then activates IKK complex, resulting in nuclear translocation and activation of NFKB1. May also play an indirect role in activation of the non-canonical NF-kappa-B (NFKB2) pathway. In the signaling pathway leading to JUN activation, acts by phosphorylating the mediator STK39/SPAK and may not act through MAP kinases signaling. Plays a critical role in TCR/CD28-induced NFATC1 and NFATC2 transactivation by participating in the regulation of reduced inositol 1,4,5-trisphosphate generation and intracellular calcium mobilization. After costimulation of T-cells through CD28 can phosphorylate CBLB and is required for the ubiquitination and subsequent degradation of CBLB, which is a prerequisite for the activation of TCR. During T-cells differentiation, plays an important role in the development of T-helper 2 (Th2) cells following immune and inflammatory responses, and, in the development of inflammatory autoimmune diseases, is necessary for the activation of IL17-producing Th17 cells. May play a minor role in Th1 response. Upon TCR stimulation, mediates T-cell protective survival signal by phosphorylating BAD, thus protecting T-cells from BAD-induced apoptosis, and by up-regulating BCL-X(L)/BCL2L1 levels through NF-kappa-B and JUN pathways. In platelets, regulates signal transduction downstream of the ITGA2B, CD36/GP4, F2R/PAR1 and F2RL3/PAR4 receptors, playing a positive role in 'outside-in' signaling and granule secretion signal transduction. May relay signals from the activated ITGA2B receptor by regulating the uncoupling of WASP and WIPF1, thereby permitting the regulation of actin filament nucleation and branching activity of the Arp2/3 complex. May mediate inhibitory effects of free fatty acids on insulin signaling by phosphorylating IRS1, which in turn blocks IRS1 tyrosine phosphorylation and downstream activation of the PI3K/AKT pathway. Phosphorylates MSN (moesin) in the presence of phosphatidylglycerol or phosphatidylinositol. Phosphorylates PDPK1 at 'Ser-504' and 'Ser-532' and negatively regulates its ability to phosphorylate PKB/AKT1. Calcium-independent, phospholipid- and diacylglycerol (DAG)-dependent serine/threonine-protein kinase that mediates non-redundant functions in T-cell receptor (TCR) signaling, including T-cells activation, proliferation, differentiation and survival, by mediating activation of multiple transcription factors such as NF-kappa-B, JUN, NFATC1 and NFATC2.

Drugs by highest clinical status
Phase 2: Sotrastaurin acetate (inhibitor)
Terminated: CDE-6960 (inhibitor); LY-317644 (inhibitor); RO-320432 (inhibitor)
Investigative: Phosphonothreonine (inhibitor); [2,2':5',2'']Terthiophen-4-yl-methanol (inhibitor); 4-[1-(4-hydroxyphenyl)-3-methyl-1-butenyl]phenol (inhibitor); 2-(4-Hydroxy-phenyl)-3,3-diphenyl-acrylonitrile (inhibitor); [2,2':5',2'']Terthiophene-4,5''-dicarbaldehyde (inhibitor); Ro-32-0557 (inhibitor); 3-(4-Hydroxy-phenyl)-2,3-diphenyl-acrylonitrile (inhibitor); 3,3-Bis-(4-methoxy-phenyl)-2-phenyl-acrylonitrile (inhibitor); [2,2':5',2'']Terthiophene-4-carbaldehyde (inhibitor); 4-cycloheptyliden(4-hydroxyphenyl)methylphenol (inhibitor); 2,3,3-Triphenyl-acrylonitrile (inhibitor); 3,3-Bis-(4-hydroxy-phenyl)-2-phenyl-acrylonitrile (inhibitor); 4-cyclohexyliden(4-hydroxyphenyl)methylphenol (inhibitor); L-serine-O-phosphate (inhibitor); LY-326449 (inhibitor); RO-316233 (inhibitor)
